# omphalocele

Organism: Danio rerio
Source: Alliance of Genome Resources disease annotations
Evidence codes: IEA electronic annotation

A physical disorder characterized by a defect in the development of the abdominal wall muscles, resulting in the intestines, liver and other organs to remain outside of the abdomen in a sac.

Associated genes (2):
- lrp1ab (low density lipoprotein receptor-related protein 1Ab): implicated via orthology, IEA based on Lrp1 (Mmu)
- lrp1aa (low density lipoprotein receptor-related protein 1Aa): implicated via orthology, IEA based on Lrp1 (Mmu)

Identifier: DOID:0060327
Synonyms: exomphalos; omphalocoele
Parent terms: is a physical disorder; is a Anatomical Pathological Conditions
